Organism: Mus musculus
Source: Enrichr library ENCODE TF ChIP-seq 2015
Set type: target genes near binding peaks of a transcription factor in ChIP experiments
Resource: http://genome.ucsc.edu/ENCODE/downloads.html

Genes (2000):
Snora7a, Lonp1, 1110002L01Rik, Dohh, Fdxr, Csrnp2, Zfp764l1, Mitf, Gfm1, Dph2, Bag5, Cul2, Fcsk, Kmt2b, Dnlz, Ppp2r2a, C030016D13Rik, Vps51, Rpl4, Cfl1, Tmco1, Mettl13, Cnot10, 1600012H06Rik, Mcm8,
Zfp146, Slc25a16, Brap, Ogt, Nop16, Rsu1, Elp6, Snrpg, Ormdl3, Gdi1, Gtse1, Mars1, Rps10, Gpbp1l1, Coq6, Snrnp70, Zfp513, Rnf114, Prkci, Sugp1, Map2k6, Ctns, Ptpn23, Gemin6, Cdc34,
Zbed6, Zc3h6, Zfp28, Ralgapa2, Cbll1, Zdhhc16, Trappc5, Zfp383, Bysl, Zfp566, Cdc26, Mitd1, Gm20753, Vrk3, Srfbp1, Htra2, Terf2, Atp5f1d, Rnf44, Cyb561d2, Pank3, Rbm25, Trappc11, Tsc2, Zfp46,
Rwdd4a, Arl6ip6, Ttc33, Dcaf8, Tbc1d2b, Mrps33, Psmc5, Zbtb17, Pced1a, Mob3c, Coq2, Chchd5, Anapc11, Thap1, Ahdc1, Zfp473, Asb3, Stx4a, Nsun5, Zfp81, Phaf1, Dtx2, Pigc, Tbcd, Mtpap,
Zfp113, Nf2, Wdr3, Dnajc17, Map2k5, Cog8, Rttn, Aacs, Rptor, Mdh1, Gpalpp1, Sdhaf3, Ulk2, Airim, Aqr, Ipo11, Ubr1, Gcn1, Dnajb6, Dazap1, 2610020C07Rik, Ift20, Mir1955, Rpl24, Mtf2,
Fadd, Dpm3, Scyl3, Zfp273, Surf6, Zfp637, Clpb, 1700003G18Rik, Cenpt, Med8, Hspa5, Ints9, Rps5, Coa5, Yipf6, Zfp940, Dimt1, Rbak, Ppp1r35, Pex14, Zfp451, Tmem222, Carf, Dpcd, Leo1,
Hmbox1, Zfp128, Skic2, Arglu1, Pprc1, Rad18, Napa, Pank4, Swt1, Dnttip2, Arb2a, Timm44, Vcf2, Mcrs1, Zfp607b, Rbm17, Zfp605, Tmem245, Gskip, Snx3, Zfp169, Eif3m, Fchsd1, Jarid2, Wdr45b,
Pom121, Sirt2, Naa38, Slc33a1, Ccpg1, Prpf6, Sco1, Fbxo38, Nudcd2, Snrpc, Ssr2, Aimp1, Commd5, Nme7, Mtfp1, Enox2, Zmat5, Psmc3, Ptpn11, Alyref, Znhit1, Rps15, Trap1, Slc38a9, Zfp696,
D2hgdh, Pdcd5, Scap, Vps33b, Cdc16, Wdr36, Gemin7, Zfp953, Nacc1, Adnp, Itpr1, Hsbp1, Xab2, 4632427E13Rik, Nup155, Atg101, Pex26, Suco, Med25, Sdccag8, Snhg9, Ppil2, Pierce2, Mbtps2, C1qbp,
Senp2, Nelfe, Otud4, Rbx1, Wrnip1, Atp13a2, Phb1, Pus3, Cldn25, Rnmt, Rps26, Sirt4, Golga1, Dcaf1, Tfb2m, Pgm2l1, Cpox, Fastkd5, Nip7, Amn1, Csnk1g2, Ankra2, Kif2c, Brf2, Zfp335,
Fbxo9, Pdss2, Tas1r1, 4933427E11Rik, Ppp6c, Taf8, Pnpla6, Atg4a, Retreg3, Acbd5, Zfp182, Jmjd6, Eif2a, Pdcd2l, Ctu1, Tbccd1, Itch, Mib2, Wdr74, Arhgap19, Pptc7, Dars2, G6pdx, Pcbp1, Slc7a6os,
Manbal, Fbxl18, Pex7, Ppp1r12a, Zfp235, Fam120c, Mbd5, Mrto4, Lmnb2, Parp6, Mcmbp, Lsm4, Pomp, Triap1, Chchd6, Tmed9, Hspa13, Gnb2, Extl3, Mmachc, Tor1aip2, Snora44, Eef1b2, Drc7, Phip,
Uba52, Jrk, Nudcd1, Vma22, Adat1, AF357399, 2210417A02Rik, Dcun1d5, Tgoln1, Ppp1r13l, Gid4, Gtpbp2, Psmd13, Tbl3, Entr1, Hmgxb3, Kctd21, Guf1, Secisbp2, Nol7, Lman2, Brd9, Asb13, Sec23ip, 1110004F10Rik,
Taco1, Snapc4, Nelfb, Cpsf4, Prmt6, Edc4, Tchp, Mims1, Arl10, Ppp2r2d, Eral1, Cradd, Eif2b5, Hacd2, Trmt61a, Fbxl12, Sft2d1, N4bp1, Zfp160, Vps41, Pcm1, Enkd1, Psmb6, Ythdf2, Cacybp,
4833439L19Rik, Wdr35, AK010878, Dnase1l1, Ndufb5, Ube2j2, Acp2, Fbxw8, Ndrg3, Exoc4, Mau2, Stau1, Ccdc142, Sil1, Psma5, Clptm1l, Maip1, Tomm40, Irf2bp1, AU040320, Morn2, Cox4i1, Ubqln4, Rdh11, Exosc4,
1110019D14Rik, Slc29a2, Cwc25, Zcchc7, Dmac1, Jtb, Anks3, Csde1, Cryzl1, Mrpl34, Yju2, Sem1, Chd6, Ubr2, Tmem198b, Tor2a, Exosc1, Cep57l1, Shpk, Rpl9, Ntan1, Rps6kb2, Cep63, Gtf2f2, Hoxd8,
Kifap3, Ado, Ddx46, Rbm42, C9orf72, Csnk2b, Slc37a3, Ndufa9, Strn, Arfip2, Zfp444, Wdr46, Api5, Ccdc57, 9430015G10Rik, Ccdc117, Alg12, BC051226, Nifk, Ubr4, Egr2, Ecd, Ggps1, Mff, 2010109A12Rik,
Tubg1, Zfp954, Syt3, Gm1976, Pole3, Snord55, Cant1, Esf1, Naa20, Tmem208, Zranb3, Rnaseh2c, Polr2j, Rpl34, Rab18, Fam168a, Rdh14, Pan2, Hsph1, Pin4, Dcun1d3, Rpp14, Rlig1, Ndufa10, Dpp9, Kctd2,
Cdk9, Sdf4, B4galt7, Ndufs8, Senp3, Poglut2, Sac3d1, Tonsl, Rexo1, Dync2i2, Prpf31, U05342, Dcun1d2, Chchd4, Dffa, Brpf1, Arfrp1, BC018507, Clasrp, Hbp1, Zfp358, Unk, Uggt1, Fto, Heatr1,
Zfp1, Copa, Ddx28, Rps18, Ino80dos, Arf4, Fahd2a, Zfp672, Kdm5b, Mir713, Mocs1, Brd3, Eprs1, Slc38a7, Dctn5, Gatb, Cox19, Smim11, Macrod1, Zfp58, D330023K18Rik, Sh3bp5l, Nmnat1, Arf6, Capn10,
Rps25, Sec22b, Haus1, Snrnp27, Sec61a1, Yars2, Ptrh1, Map3k11, Sf3b2, Zc3h11a, Kbtbd7, Pold3, Eif3c, Efl1, Sgf29, Calm3, Usp40, Fam161b, Anapc10, Micos13, Adat2, Mrpl46, Zfp420, Mrpl30, Ccdc86,
Acly, Ddx24, Fau, Ubald1, Psmd10, Zw10, Phf6, Pld3, Gm14325, Zfp568, Mkrn2, BC003965, Kbtbd8, Park7, C78339, Mtrex, Ep400, Polr2l, Zfp729a, Atg7, Tob2, Cox6a1, Dym, Fam185a, Mir3960,
Suclg1, Nthl1, Rab12, Usp21, Rpl6, Trp53, Eif2b1, Xrra1, Zscan20, Zfp874a, Alkbh8, Trmt5, Pdpk1, Tcof1, Zswim9, 4933404O12Rik, Rcan1, Trappc4, Ppil3, Cox7c, Acad10, Med11, Shkbp1, Cntd1, Rpl11,
Cept1, Htt, Prpf40a, Morf4l1, Spc25, Gipc1, Dus3l, BC024978, Abi1, Mapk1ip1, Ndufb7, Msl3, Eapp, Polrmt, Dxo, Ralbp1, Actr8, Nfxl1, Ppih, Anapc2, Dnttip1, Nhlrc3, Retsat, Wdr53, Asb6,
Edem2, Tnrc6c, Pyroxd1, Nol6, Mfap3, Lrrc51, Nudt13, Trappc13, Plod3, Tmed7, 4930455D15Rik, Gpr107, Cdk5rap2, Parpbp, Tgds, Tmem147, Slc25a26, Ccar2, Kif11, Ric8b, Kat8, Phf12, Zbtb33, Ubac1, Tmem94,
Ro60, Pik3c3, Eif3f, Bloc1s4, Zfr, Rubcn, Dedd, Setd3, Snord12, Fbxw2, Tmem214, Slc12a6, Pcnx3, Polk, Ints12, Cert1, Gars1, Naa15, Wasf1, Tbc1d31, Ist1, Immt, Cog2, Ubxn1, Opa1,
Slc35b4, Usp5, Rangap1, Thoc1, R3hdm1, Grk5, Ppp4c, Isg20l2, Zfp850, Tpp2, Crbn, Nudt21, Ift22, Ahcyl2, Mettl14, Hscb, Wdr59, Tmem161a, Sec11c, Rpl5, Cep128, Mrpl1, Prpsap1, Rab30, Nelfa,
Zfp263, Ctdp1, Ccdc124, Itfg1, Rfng, Mrps11, Ero1b, Eif2ak3, Prpf38b, Cycs, Zmat2, Gps2, Atad1, Tmx2, Caml, Trpc2, Ercc8, Trap1a, Wdr24, Ube2h, Rps21, Nek9, Cfap20, A930005H10Rik, Afg2a,
Mospd3, Dnajc19, Recql5, Wtap, Rnf121, Aup1, Rgl2, Zc3h15, 2310068J16Rik, Caap1, Igbp1, Mtg1, Mettl3, Trip13, Stx5a, Rpl18, Unc50, Zc3h13, 4933408J17Rik, Yipf4, Calcoco1, Tiprl, Ramac, Bicd2, Exoc6b,
Ppp1r12c, Dad1, Pcgf6, Etfdh, Zfp87, Wdr25, Cnot11, Ahcyl1, Prpf19, Slx1b, Rad51b, Dctn2, Cdkal1, Dcp1a, Snord15a, Dhx38, Dhx29, Xpot, Ctr9, Trappc2b, Timm10b, Med27, Aars2, Trmt44, Ufd1,
Eif5b, Kctd3, Ccdc25, Slc25a53, Chac2, Zfyve19, Ciao3, Chmp6, Tyw2, Pde6d, Srp72, Zbtb43, Polr1has, Lsm5, Cand1, Zdhhc4, Vps16, Neurl4, Tomm7, Rbsn, D030047H15Rik, Inip, Washc4, Nsa2, Clpp,
Gmpr2, Eif1a, Zfp90, Bpnt2, Bet1, Rsl24d1, Zfp738, Abcb8, Lars1, Zfp748, 2900009J06Rik, Exoc8, Snora78, Mrpl24, Polr3a, Brme1, Golt1b, 1700084E18Rik, Wnk1, Rpl18a, Zfp719, Coa3, Chek2, Ube2d2a, LTO1,
Ppig, Uqcr10, Zfp839, Zfp142, Mrps30, Katnal1, Vezt, Thyn1, Spsb3, Hdac8, Szt2, D030056L22Rik, Pum3, Mrpl49, Snrpd1, Trir, Mrpl43, Smyd5, Ipo8, Eif2b4, Ndufa3, Adck1, Tmem129, Maf1, Wipi2,
Ndufa1, Polq, Rab8b, Ccdc163, Hcfc1r1, Tspan4, Psmd6, Mrps25, Pgls, Rpp40, RAB1, Frg1, Ssna1, Tmed5, Psenen, Hexim2, Fbf1, Smpd3, Zbtb7a, Nfkbil1, 1700030K09Rik, Snrpe, Sharpin, Chmp4b, Taf11,
Sympk, Pex6, Lrrc45, Cwc22, R3hcc1l, Ddx49, Mfn2, Yae1d1, Mettl28, Mob2, Daam1, Ube2g2, Ccnt2, Pex3, Ndufab1, Cirsr, Mkks, Grwd1, Cyb5d2, Rpl34-ps1, Pla2g6, Orc4, Knstrn, Hycc2, Brms1, Brms1l,
Mon1a, Fam193b, Urm1, Crls1, Usp48, Ndufa2, Eif4e, Rabl6, Gstz1, Med19, Thap2, Aggf1, Med29, Mettl25, Emsy, Ebna1bp2, Prkn, Spcs2, Cpap, Ap2s1, Cox7a2, Rmp24, Hax1, Elp3, Rrp1,
Abce1, Timm10, Zfp692, Haus6, TAZ, Zfp91, Cope, Ncaph2, Tfip11, Cdca2, Pask, Wiz, Ythdf1, Trim11, Dnaaf5, Tab3, Slmap, Ralgapb, Pggt1b, Sel1l, Fen1, Sass6, Bckdk, Tln1, Taf7,
Mrpl47, Cpeb3, Snupn, Setdb1, 5530601H04Rik, Tbc1d8b, Agps, Cstf1, Pafah2, Stradb, Ubxn8, Irf3, Rnf111, Slc9d1, Rfx1, Snd1, Ppp2r3c, Lats1, Lemd2, Nprl2, Ctnnbl1, Tmem101, Atg16l1, Tsn, Abcc5,
Rps8, Mapkapk5, Ctf1, Rpp21, Zfta, Deptor, Atp5f1e, 2810408A11Rik, Ndufaf8, Chfr, Ubl7, Bola2, 2510039O18Rik, Rbm34, Psmd2, Nup133, Ehd3, Crtc2, Armcx5, Fastkd1, Gm5617, Tceanc2, Poc1a, Trmt2a, Cdkl3,
Usf1, Nuf2, Gle1, Faf1, 1810044D09Rik, Sesn2, Zpr1, Hbs1l, Dennd1a, U2af1l4, Pigu, 9130401M01Rik, Akt1s1, Trappc3, Proser1, Mrpl53, Rbm28, Riok1, Zdhhc7, Mybbp1a, Iftap, Mrps10, Nubp2, Kctd5, Zfpl1,
Napg, Nrde2, Znhit6, Ankrd13c, Rbm38, M6pr, Pomt2, Hars2, Macroh2a1, Ints1, Sufu, Mrpl54, Senp5, Snx1, Rbl2, Mrpl2, Fbxo45, Abhd12, Kat7, Exoc7, Snx17, Acp6, Snx29, Ddx23, Gpank1,
Stk10, B130034C11Rik, Tmtc3, Tomm22, Ppcdc, Rps19bp1, Sart1, Clp1, Supt4a, Stoml2, Kifbp, Akt2, Nol9, Nedd8, Polr1b, Rpa2, Psmb5, Utp11, Zfp598, Ftsj1, Wdr7, Aurkaip1, Crk, Gba1, Cnnm3, Rdh12,
Ubxn11, Fbxo42, Ncdn, Utp23, Iqgap3, Dhx57, Mettl17, Zbtb26, Emc8, Ndufaf2, Yme1l1, Trpc4ap, Akirin2, Snip1, Atg4b, Trim32, Rpl15, Hspe1, Vma21, Pmpca, Cbr4, Uba1, Fyco1, 9430091E24Rik, Ppp1r12b,
2210016L21Rik, Rad51ap1, Banf1, Lin37, Spef1, Slc35e1, Men1, Mtx3, Mbip, AI464131, Ncoa5, Wars1, Fkbp15, Zfp868, Hsp90b1, Nek4, B3galt6, Polr2m, Pacc1, Zfp780b, Pskh1, Chchd3, Eif3l, Ggcx, Hars1,
Pkm, Nub1, Dnajc16, Ubxn4, Cd2bp2, Taf3, Dhx33, Klhl8, Dram2, Dpp8, Rfc4, Usp20, Naa60, Gm5129, Heatr6, 2610035D17Rik, Wdr75, Trmt6, Fam98a, Crnkl1, Pigk, Atxn7l2, Pogz, Det1, Pnisr,
Lmf2, Lcmt1, Gtpbp8, Tma16, Ube2n, Ddx47, Mtor, Dnajb11, Prmt7, Tacc3, Ap2m1, Madd, Mttp, Hace1, Nars1, Slc68a1, Ppp2r5e, Slx4ip, Nup35, N4bp2l2, Utp15, Gtpbp3, Zfp239, Rps6, Ankhd1,
Mastl, Gstcd, Vps50, 4930453N24Rik, Ankrd11, Paf1, Med15, Mettl18, Dpf1, Smim30, Cenpe, Zwint, Ftsj3, Crnde, Spink10, Abl1, Cmas, Coq9, Nufip1, Cog7, Rabac1, Gm10433, Ncln, Gm20604, Fgd6,
Btrc, Fktn, Uchl5, Taf5, Spdye4b, Ranbp1, Armh3, Cnot4, Scrib, Fbxo36, C1d, Trmt10a, Tmod3, Khdc4, Txlng, Ipo13, BC030307, Fam149b, Izumo1, Dis3, Phlpp1, Polr3f, Zfp606, Thap3, Wipf2,
Cnih4, Ndufs4, Ppib, Cxxc1, Rps6kc1, Xrcc2, Rad51, Ilk, Sys1, Tut1, Ttc4, Zfp384, Atg2b, Zfp94, Ndufb4, C920009B18Rik, Ciapin1, Rpp30, Zfp418, Mmgt1, Bub3, Trub1, Yipf5, Ddx51, Smg8, Lias,
Uckl1, Ufl1, Timm21, Eaf2, Mtmr10, Dock4, Tnks, Atp9b, C2cd3, Rps2, Zhx1, Kbtbd4, Bin3, Fbxo46, Lclat1, Clec16a, BC005624, Polr1h, Nup37, Nat10, Psma6, Dnm1l, Farsa, Trip4, Cog3,
B3galnt2, Thoc3, Rrs1, Dnaaf8, Klhl20, Cherp, Ngrn, Zfp691, Swi5, Atxn2, Anapc13, Tpgs1, Fam78a, Mvb12a, Tsc1, Rnf123, Cep97, Ddx27, Zfp189, Zfp971, BC020402, Faap100, Exosc6, Ndufv1, Sf3b5,
Mrps31, Snx12, Golga7, Rtf2, Coa8, Nxt1, Fundc1, Gpn2, Gmfb, Mzf1, Arhgap1, Ciao2b, Fdxacb1, Usp30, Cops2, Bod1, Pa2g4, Exoc1, Lrp6, 2810408M09RIK, Chm, Cep104, Dus2, Snrnp200, Yrdc,
Pak1ip1, Zfp277, Sap30, Ankrd40, Mea1, Ccp110, Tomm6, Slc38a6, Mettl9, Nop53, Vps52, Mrpl19, AI597479, Sfswap, Rpl12, Sap130, Ap4e1, Rbm6, Ccz1, Utp14a, 1700034P13Rik, Mrps23, Espl1, Cggbp1, Arl6ip4,
Zfp458, Cc2d1a, Tpx2, Prim1, Ap2b1, Zfp446, Mul1, Eif4g3, Zfp629, Eif1ad, Erh, Ndufs3, Gorasp2, Cpsf1, Tgfbrap1, Kmt2a, Ranbp2, Safb, Mrpl50, Kctd9, Ino80d, Brwd1, Rnf139, Katnb1, Lrrc59,
Ubp1, AV039307, Gsk3a, Inpp5b, Mir707, Clns1a, Ighmbp2, Cdc40, Twnk, Ttc13, Snord99, Adprm, Ttll4, Notch2, Ing4, Invs, Zfp408, Luc7l, Pdcd7, Trak2, Trappc8, Zkscan5, Epn1, STRA13, Srek1ip1,
4930528A17Rik, Vta1, Rnf113a1, Dffb, Csnk1g1, Cfap68, Pim3, Mtg2, Serac1, Git2, Tfeb, Calm2, Med20, Tbc1d17, Cdip1, Qtrt2, Gtf2a2, Sphk2, Trmt1l, Zfp174, Bbs5, Fam114a2, Letm1, Tmem258, Kpna3,
Nkiras2, Arl14ep, Zfp617, Mex3a, Nup58, Inmt, Gpatch4, Dpagt1, Alg14, Ogfod1, Dhx30, Pfdn2, Gtf2h3, Pgam5, Lcorl, Rpgrip1l, Zfp759, 4930471M09Rik, Zfat, Cfap61, Rrp1b, Cmss1, Dnajc9, Tmed10, Mfap1b,
Chmp1b, Ndufs1, Acsf3, Mrpl21, Tfpt, Upf3b, Psma1, Rpl28, Kti12, Acad8, Mpi, Ccdc191, Ahsa1, Abraxas2, Zfp668, Nfkbib, Afg1l, Rab10os, Noc4l, Rps27a, Czib, Zfp689, Mir1956, Snrpb2, Ferry3,
Pigq, Xrcc1, Abhd4, Gfm2, Psmd3, Bcs1l, Oxa1l, Aurka, Fbxl20, 4632415L05Rik, Cdca5, Tmem33, Wdr27, Fem1a, Cnot1, Zmym4, Bub1b, Dph5, Lrrc47, Ttc14, Ndufaf1, Ammecr1l, Rad17, Necap2, 1110065P20Rik,
Mrpl15, Exo1, Zfp712, 4930506C21Rik, Cilk1, Eml6, Nat9, Tbc1d23, Pfdn6, Dld, Hdhd5, Mtres1, Smarcal1, Eri3, Ttbk2, Clint1, Zzef1, Rbck1, Wdr11, Ube4a, Cnst, Gbf1, Acadvl, Creld2, 4933430I17Rik,
Cyc1, Atp6v1f, Arid5a, Atpaf2, Vps9d1, Imp4, Tmem11, Dcps, Zscan22, Ccdc97, Fastk, Sertad3, Zfp180, Ccdc88a, Eya3, Snora61, Sap30bp, Zfp933, Rnf20, Ddi2, Ndufs5, Exosc2, Dpm2, Usp31, Sf3a2,
Mrpl44, Mrpl16, E4f1, Hint3, Gfus, Prorp, Nit1, Rbm22, Foxo4, Ppme1, Ccna2, Eny2, Arfgap1, C87436, Dnajc12, Psma2, Nkiras1, Scrn3, Cdk10, Cdca8, Emg1, Smug1, Tyw5, Ciao1, Nudt6,
Klhl12, Phf21a, Phf7, Prkacb, Ippk, Tmem127, Gtf2h4, Kdm5a, Tbpl1, Aamp, Klhdc3, Kdm5d, 5430405H02Rik, Rhbdd2, Ybey, Snapc3, Ttc1, Snx19, Naxd, Sar1b, Timm23, Sprtn, Rpl29, Rtcb, Zfhx2,
Sdhb, Rps16, Vti1b, Sbno1, Actr1a, Ubox5, Tnrc6a, Tmem115, Psmd7, Mrpl20, Bcl2l12, Znhit3, Snx14, Gpkow, Pibf1, Dzank1, Slc25a19, Cops7a, Ube2d1, Tysnd1, Tepsin, Zdhhc14, Dnajc18, Thoc5, Mef2a,
Txnl4b, Lzic, Llgl1, Desi2, Palb2, Rad52, Rpf1, Creb3, Ranbp10, Zfp661, Cltc, Taf9, Tmem131, Clcn7, Zfyve1, Smim26, Cfdp1, Rpl36, Smu1, Adrm1, Lztr1, Slu7, Zfp518a, Abcf2, Rb1cc1,
Tmem59, Map1lc3b, Ccdc126, Tmem161b, Tufm, Nsmce3, BC068281, Slc38a12, Tor1a, Osbpl11, Arpp19, Dhx16, Elovl5, Ate1, Snx27, Rad1, Prpf4, Klhdc10, Zfp354c, Elmod3, Parg, Lyrm1, Clhc1, Nicn1, Eif2s2,
Fbxw11, Snrpa, Snx16, Prpf8, Dnajc5, Mrps15, Lrrc8a, Ubr7, Calr3, Ptov1, Babam1, Gtf2i, Ndufs2, Irgq, Ptcd1, Riok3, Cops6, Zfp24, Gps1, Rala, Tbck, Gm19710, Cdk11b, Phf14, Pex12,
Mief1, Zfp260, Ndufaf5, Gm5113, Hmmr, Supt16, Ddx18, Thoc6, Ndufb3, Castor2, Map3k10, Poc5, Commd9, Snord68, Sirt3, Psmc4, Mrps5, Usp38, Rexo2, Skic3, Mir3091, Lig4, Zc3h3, Mettl8, Usp16,
Mettl23, Ctnnb1, Cdk19, Praf2, Ccdc174, Snora64, Hsd17b4, Xpo4, Ociad1, Recql, Tnfaip1, Timm13, Psmd11, Miga1, Crebl2, Dda1, Ubac2, Gpt2, Gosr1, Tssc4, 1810024B03Rik, Fbxl9, Eif2b3, Cdc23, Pacrg,
Csnk2a1, Mrpl42, Gm16023, Txlna, Srprb, Ccdc22, Gmppa, Erlec1, Thap4, Plekhj1, Nfx1, 1110038F14Rik, Rab11fip4os1, Ark2n, Prkrip1, Gabpa, Wapl, Zfp456, Nat2, Phkb, Afg2b, Hspd1, Mrpl36, Srp19, Psmb1,
B930059L03Rik, Vkorc1, Atxn2l, Zfx, Blzf1, Stmn1, Mrpl12, Hikeshi, Ndufs6, AA987161, Med6, Zfp369, Cct8, Rcc1l, Snrpf, Ccdc71, Smim13, Dnajc28, Eif3i, Gdap2, Atp5po, Rnaseh2a, BC002163, Synj2bp, Eif3d,
Ik, BC003331, Atp5f1a, Cdc50a, Otub1, Eif4e2, Atp5me, Zfp60, 4930465K10Rik, Pdpr, BC055324, Vcpip1, Ttll11, Prcc, Ric8a, Rbm41, Asxl1, Tbrg4, Ncoa3, Whr1, Zbtb6, Trp53rkb, Snord72, Shmt2, Atf6,
Ankib1, Gpam, Sec23b, Eloc, Ccdc18, Rab29, Zfp935, Tcea2, Rsl1d1, Thap11, Ncstn, Utp25, L3mbtl2, Zfp84, Zfp457, Crcp, Cox7b, Ess2, Samm50, Ddx55, Serp1, Atp5mj, Zgpat, Gtf2h5, Mynn,
Erp44, Prpf18, Eps15l1, Josd2, Vrk1, Kdm5c, Cage1, Clptm1, Ncbp2, Tbce, Ift88, Cops8, Lrpprc, Dnajc11, Mrpl11, Wrap73, Krr1, Marchf5, Man1b1, Zfp85, Tgoln2, Slc31a1, Zfp949, Tmem234, Zfp959,
Golga2, Pnkd, Zfp768, Arhgef12, Erlin2, Med24, Higd2a, Commd2, Mcm3ap, Hsp90ab1, Plpp7, Zfp236, Phb2, 1700120C14Rik, Atp6v0b, Ssr3, Pan3, Sdad1, Mrpl32, Arsk, Scaf1, Rplp2, Mrps18a, Sgsm3, Tbc1d22a,
Iqck, D5Ertd579e, Rab5if, Zfp1006, Psmg3, Cox6a2, Lrwd1, Ndc1, Washc3, Klhdc4, 2310022A10Rik, Tmub1, Zcchc9, Thrap3, Pcif1, Tmem167b, Bet1l, Ints4, Spata2, Kat2a, Dync1i2, Ogg1, Sepsecs, Leng8, Zfp276,
Lamtor2, 1700016L04Rik, Tomm6os, Nmt1, Zfp952, Trmt10b, Nup205, Poll, Zer1, Ilrun, Rab1b, Gprasp1, Ing3, Mettl25b, Ptrhd1, Nap1l4, Dcaf17, Atp5pd, Papola, Mir2861, Sesn1, Srrm2, Arv1, Ccnk, Cactin,
Ttc16, Cdc45, Cnep1r1, Safb2, Rabgap1, 4930579G24Rik, Grpel1, Mtx1, Stxbp5, Setmar, Naa30, Crebrf, Saxo2, Wdr12, Zfp407, Tmem160, Ccdc59, Suds3, Ankle2, Ppp1cc, Ncbp2as2, 5430402O13Rik, Tpr, Atp6v1h, Mgst3,
Uqcrfs1, Impact, Tial1, Sbds, Ccni, Tor1aip1, Zfp14, Emc1, Cbx1, Eif2b2, Rdh13, 4930429F24Rik, Dgat1, Psmb7, Daxx, Mtpn, Rbm7, Ndufb2, Eif4a3, 4933405L10Rik, Acox3, Cox14, Tmed2, Gatc, Atp5pf,
Pdcd10, Ppil4, Pet100, Cnot2, Galk2, Pabir2, 0610040B10Rik, Knop1, AA543186, Ap5s1, Cenpl, Nup107, Maea, Nup214, Slc27a4, Brix1, Ccdc77, Mrps22, Ppp1r7, Dlat, Sfxn5

Gene list: KAT2A MEL cell line mm9
